selenocysteine insertion sequence binding
Canis lupus familiaris, Gene Ontology annotations

Binding to a selenocysteine insertion sequence (SECIS), a regulatory sequence within mRNA which directs incorporation of a selenocysteine at a stop codon (UGA) during translation.

Identifier: GO:0035368
Synonyms: SECIS binding
Parent terms: is a mRNA binding
Aspect: molecular function
Evidence codes: IBA biological aspect of ancestor; IEA electronic annotation

Genes annotated directly (2):
- SECISBP2 (SECIS binding protein 2): enables, IEA; IBA
- SECISBP2L (SECIS binding protein 2 like): enables, IEA
